Organism: Saccharomyces cerevisiae S288C
Source: Saccharomyces Genome Database phenotype annotations

Genes whose perturbation gives this phenotype (92):
- ARC15 (Arc15p): conditional, systematic mutation set, elevated temperature (37°C), increased nucleolar fragmentation; high confidence candidate PMID:23962978
- ARP7 (Arp7p): conditional, systematic mutation set, elevated temperature (37°C), increased nucleolar fragmentation PMID:23962978
- BBP1 (Bbp1p): conditional, systematic mutation set, elevated temperature (37°C), increased nucleolar fragmentation PMID:23962978
- BET1 (Bet1p): conditional, systematic mutation set, elevated temperature (37°C), increased nucleolar fragmentation PMID:23962978
- BOS1 (Bos1p): conditional, systematic mutation set, elevated temperature (37°C), increased nucleolar fragmentation; high confidence candidate PMID:23962978
- CAB5 (putative dephospho-CoA kinase): conditional, systematic mutation set, elevated temperature (37°C), increased nucleolar fragmentation PMID:23962978
- CCA1 (tRNA adenylyltransferase): conditional, systematic mutation set, elevated temperature (37°C), increased nucleolar fragmentation; high confidence candidate PMID:23962978
- CDC10 (septin CDC10): conditional, systematic mutation set, elevated temperature (37°C), increased nucleolar fragmentation PMID:23962978
- CDC15 (serine/threonine protein kinase CDC15): conditional, systematic mutation set, elevated temperature (37°C), increased nucleolar fragmentation; high confidence candidate PMID:23962978
- CDC16 (anaphase promoting complex subunit CDC16): conditional, systematic mutation set, elevated temperature (37°C), increased nucleolar fragmentation PMID:23962978
- CDC20 (ubiquitin-protein transferase activating protein CDC20): conditional, systematic mutation set, elevated temperature (37°C), increased nucleolar fragmentation; high confidence candidate PMID:23962978
- CDC24 (Rho family guanine nucleotide exchange factor CDC24): conditional, systematic mutation set, elevated temperature (37°C), increased nucleolar fragmentation; high confidence candidate PMID:23962978
- CDC5 (polo kinase CDC5): conditional, systematic mutation set, elevated temperature (37°C), increased nucleolar fragmentation PMID:23962978
- CDC55 (protein phosphatase 2A regulatory subunit CDC55): null, homozygous diploid, sporulation medium, premature nucleolar splitting in the meiotic null PMID:21690311
- CKS1 (cyclin-dependent protein kinase regulatory subunit CKS1): conditional, systematic mutation set, elevated temperature (37°C), increased nucleolar fragmentation; high confidence candidate PMID:23962978
- CMD1 (calmodulin): conditional, systematic mutation set, elevated temperature (37°C), increased nucleolar fragmentation PMID:23962978
- COG2 (Golgi transport complex subunit COG2): conditional, systematic mutation set, elevated temperature (37°C), increased nucleolar fragmentation; high confidence candidate PMID:23962978
- CRM1 (exportin CRM1): conditional, systematic mutation set, elevated temperature (37°C), increased nucleolar fragmentation PMID:23962978
- CTK1 (cyclin-dependent serine/threonine protein kinase CTK1): null, classical genetics PMID:15520468
- CTK3 (Ctk3p): null, classical genetics PMID:15520468
- DAD2 (Dad2p): conditional, systematic mutation set, elevated temperature (37°C), increased nucleolar fragmentation PMID:23962978
- DAM1 (Dam1p): conditional, systematic mutation set, elevated temperature (37°C), increased nucleolar fragmentation; high confidence candidate PMID:23962978
- DBP5 (ATP-dependent RNA helicase DBP5): conditional, systematic mutation set, elevated temperature (37°C), increased nucleolar fragmentation; high confidence candidate PMID:23962978
- DIM1 (putative dimethyladenosine transferase): conditional, systematic mutation set, elevated temperature (37°C), increased nucleolar fragmentation; high confidence candidate PMID:23962978
- DIS3 (exosome catalytic subunit DIS3): conditional, systematic mutation set, elevated temperature (37°C), increased nucleolar fragmentation; high confidence candidate PMID:23962978
- DUO1 (Duo1p): conditional, systematic mutation set, elevated temperature (37°C), increased nucleolar fragmentation; high confidence candidate PMID:23962978
- ECO1 (Eco1p): conditional, classical genetics, permissive temperature (30°C), 5-fold increase in nucleoli with enlarged cup diameter or aberrant shape compared to wt cells that c PMID:19948494
- ENP1 (snoRNA-binding rRNA-processing protein ENP1): conditional, systematic mutation set, elevated temperature (37°C), increased nucleolar fragmentation PMID:23962978
- FIP1 (cleavage polyadenylation factor subunit FIP1): conditional, systematic mutation set, elevated temperature (37°C), increased nucleolar fragmentation PMID:23962978
- GDI1 (Gdi1p): conditional, systematic mutation set, elevated temperature (37°C), increased nucleolar fragmentation PMID:23962978
- GFA1 (glutamine--fructose-6-phosphate transaminase (isomerizing) GFA1): conditional, systematic mutation set, elevated temperature (37°C), increased nucleolar fragmentation PMID:23962978
- GLC7 (type 1 serine/threonine-protein phosphatase catalytic subunit GLC7): conditional, systematic mutation set, elevated temperature (37°C), increased nucleolar fragmentation PMID:23962978
- GLE1 (nucleoporin GLE1): conditional, systematic mutation set, elevated temperature (37°C), increased nucleolar fragmentation; high confidence candidate PMID:23962978
- LAS17 (actin-binding protein LAS17): conditional, systematic mutation set, elevated temperature (37°C), increased nucleolar fragmentation PMID:23962978
- MEX67 (Mex67p): conditional, systematic mutation set, elevated temperature (37°C), increased nucleolar fragmentation PMID:23962978
- MIF2 (Mif2p): conditional, systematic mutation set, elevated temperature (37°C), increased nucleolar fragmentation PMID:23962978
- MMS21 (SUMO ligase MMS21): null, classical genetics, nucleoli are less compact, irregularly shaped, and about 8% are fragmented PMID:15738391
- MOT1 (DNA-binding ATPase): conditional, systematic mutation set, elevated temperature (37°C), increased nucleolar fragmentation; high confidence candidate PMID:23962978
- MPS3 (Mps3p): conditional, systematic mutation set, elevated temperature (37°C), increased nucleolar fragmentation PMID:23962978
- MSS4 (1-phosphatidylinositol-4-phosphate 5-kinase): conditional, systematic mutation set, elevated temperature (37°C), increased nucleolar fragmentation; high confidence candidate PMID:23962978
- MTR4 (ATP-dependent RNA helicase MTR4): conditional, systematic mutation set, elevated temperature (37°C), increased nucleolar fragmentation PMID:23962978
- MYO2 (myosin 2): conditional, systematic mutation set, elevated temperature (37°C), increased nucleolar fragmentation; high confidence candidate PMID:23962978
- NNF1 (MIND complex subunit NNF1): conditional, systematic mutation set, elevated temperature (37°C), increased nucleolar fragmentation PMID:23962978
- NOP1 (rRNA methyltransferase NOP1): conditional, systematic mutation set, elevated temperature (37°C), increased nucleolar fragmentation; high confidence candidate PMID:23962978
- NSL1 (MIND complex subunit NSL1): conditional, systematic mutation set, elevated temperature (37°C), increased nucleolar fragmentation PMID:23962978
- NUP159 (FG-nucleoporin NUP159): conditional, systematic mutation set, elevated temperature (37°C), increased nucleolar fragmentation PMID:23962978
- PCF11 (Pcf11p): conditional, systematic mutation set, elevated temperature (37°C), increased nucleolar fragmentation; high confidence candidate PMID:23962978
- PDS5 (sister chromatid cohesion factor PDS5): conditional, systematic mutation set, elevated temperature (37°C), increased nucleolar fragmentation PMID:23962978
- PRP21 (Prp21p): conditional, systematic mutation set, elevated temperature (37°C), increased nucleolar fragmentation PMID:23962978
- PRP4 (U4/U6-U5 snRNP complex subunit PRP4): conditional, systematic mutation set, elevated temperature (37°C), increased nucleolar fragmentation; high confidence candidate PMID:23962978
- PRP5 (DEAD-box RNA helicase PRP5): conditional, systematic mutation set, elevated temperature (37°C), increased nucleolar fragmentation; high confidence candidate PMID:23962978
- PRP9 (SF3a splicing factor complex subunit PRP9): conditional, systematic mutation set, elevated temperature (37°C), increased nucleolar fragmentation PMID:23962978
- RFC5 (replication factor C subunit 5): conditional, systematic mutation set, elevated temperature (37°C), increased nucleolar fragmentation PMID:23962978
- RNA1 (GTPase-activating protein RNA1): conditional, systematic mutation set, elevated temperature (37°C), increased nucleolar fragmentation; high confidence candidate PMID:23962978
- RNA15 (Rna15p): conditional, systematic mutation set, elevated temperature (37°C), increased nucleolar fragmentation PMID:23962978
- ROX3 (Rox3p): conditional, systematic mutation set, elevated temperature (37°C), increased nucleolar fragmentation; high confidence candidate PMID:23962978
- RPA190 (DNA-directed RNA polymerase I core subunit RPA190): conditional, systematic mutation set, elevated temperature (37°C), increased nucleolar fragmentation; high confidence candidate PMID:23962978
- RPA34 (DNA-directed RNA polymerase I subunit RPA34): null, classical genetics, nucleolus decondensed with areas of low electron density PMID:21263028
- RPA49 (DNA-directed RNA polymerase I subunit RPA49): null, classical genetics, morphology dramatically altered: characteristic crescent shape disappeared; dense material redistrib PMID:21263028
- RPC40 (DNA-directed RNA polymerase core subunit RPC40): conditional, systematic mutation set, elevated temperature (37°C), increased nucleolar fragmentation PMID:23962978
- RRN3 (rDNA-binding RNA polymerase I transcriptional factor): conditional, systematic mutation set, elevated temperature (37°C), increased nucleolar fragmentation PMID:23962978
- SCC2 (cohesin-loading factor complex subunit SCC2): reduction of function, classical genetics, 5-fold increase in nucleoli with enlarged cup diameter or aberrant shape compared to wt cells that c PMID:19948494
- SEC10 (exocyst subunit SEC10): conditional, systematic mutation set, elevated temperature (37°C), increased nucleolar fragmentation PMID:23962978
- SEC12 (Sar family guanine nucleotide exchange factor SEC12): conditional, systematic mutation set, elevated temperature (37°C), increased nucleolar fragmentation; high confidence candidate PMID:23962978
- SEC16 (COPII coat assembly protein SEC16): conditional, systematic mutation set, elevated temperature (37°C), increased nucleolar fragmentation; high confidence candidate PMID:23962978
- SEC18 (AAA family ATPase SEC18): conditional, systematic mutation set, elevated temperature (37°C), increased nucleolar fragmentation PMID:23962978
- SEC20 (Sec20p): conditional, systematic mutation set, elevated temperature (37°C), increased nucleolar fragmentation PMID:23962978
- SEC22 (SNAP receptor SEC22): conditional, systematic mutation set, elevated temperature (37°C), increased nucleolar fragmentation PMID:23962978
- SEC23 (GTPase-activating protein SEC23): conditional, systematic mutation set, elevated temperature (37°C), increased nucleolar fragmentation; high confidence candidate PMID:23962978
- SEC26 (coatomer subunit beta): conditional, systematic mutation set, elevated temperature (37°C), increased nucleolar fragmentation; high confidence candidate PMID:23962978
- SEC27 (coatomer subunit beta'): conditional, systematic mutation set, elevated temperature (37°C), increased nucleolar fragmentation PMID:23962978
- SEC31 (Sec31p): conditional, systematic mutation set, elevated temperature (37°C), increased nucleolar fragmentation PMID:23962978
- SEC39 (Sec39p): conditional, systematic mutation set, elevated temperature (37°C), increased nucleolar fragmentation; high confidence candidate PMID:23962978
- SGS1 (ATP-dependent DNA helicase SGS1): null, classical genetics, old cells exhibit enlarged or fragmented nucleoli PMID:9271578; overexpression, classical genetics, young cells exhibit nucleolar fragmentation PMID:9271578
- SLY1 (syntaxin-binding protein): conditional, systematic mutation set, elevated temperature (37°C), increased nucleolar fragmentation; high confidence candidate PMID:23962978
- SPC42 (Spc42p): conditional, systematic mutation set, elevated temperature (37°C), increased nucleolar fragmentation; high confidence candidate PMID:23962978
- SPO7 (Nem1-Spo7 phosphatase regulatory subunit SPO7): null, classical genetics PMID:16467382
- SRM1 (Ran guanyl-nucleotide exchange factor): conditional, systematic mutation set, elevated temperature (37°C), increased nucleolar fragmentation; high confidence candidate PMID:23962978
- STU1 (Stu1p): conditional, systematic mutation set, elevated temperature (37°C), increased nucleolar fragmentation; high confidence candidate PMID:23962978
- STU2 (Stu2p): conditional, systematic mutation set, elevated temperature (37°C), increased nucleolar fragmentation; high confidence candidate PMID:23962978
- SUB2 (ATP-dependent RNA helicase SUB2): conditional, systematic mutation set, elevated temperature (37°C), increased nucleolar fragmentation; high confidence candidate PMID:23962978
- SUP35 (translation termination factor GTPase eRF3): conditional, systematic mutation set, elevated temperature (37°C), increased nucleolar fragmentation PMID:23962978
- SUP45 (translation termination factor eRF1): conditional, systematic mutation set, elevated temperature (37°C), increased nucleolar fragmentation; high confidence candidate PMID:23962978
- SWC4 (Swc4p): null, classical genetics, as opposed to wt where the nucleolus is crescent-shaped, in the null mutant there is greatly enhance PMID:37230009
- TIP20 (Tip20p): conditional, systematic mutation set, elevated temperature (37°C), increased nucleolar fragmentation; high confidence candidate PMID:23962978
- TPI1 (triose-phosphate isomerase TPI1): conditional, systematic mutation set, elevated temperature (37°C), increased nucleolar fragmentation PMID:23962978
- UFE1 (Ufe1p): conditional, systematic mutation set, elevated temperature (37°C), increased nucleolar fragmentation; high confidence candidate PMID:23962978
- USO1 (Uso1p): conditional, systematic mutation set, elevated temperature (37°C), increased nucleolar fragmentation PMID:23962978
- VTI1 (v-SNARE protein VTI1): conditional, systematic mutation set, elevated temperature (37°C), increased nucleolar fragmentation; high confidence candidate PMID:23962978
- YIF1 (protein transporter YIF1): conditional, systematic mutation set, elevated temperature (37°C), increased nucleolar fragmentation PMID:23962978
- YIP1 (transporter YIP1): conditional, systematic mutation set, elevated temperature (37°C), increased nucleolar fragmentation; high confidence candidate PMID:23962978
- YRB1 (Ran GTPase-binding protein YRB1): conditional, systematic mutation set, elevated temperature (37°C), increased nucleolar fragmentation PMID:23962978

Phenotype: nucleolar morphology: abnormal
The size, shape, or appearance of the nucleolus or its parts.
